Organism: Homo sapiens
Source: Harmonizome dataset DisGeNET Gene-Phenotype Associations
Set type: phenotype
Association: gene-phenotype associations curated from genetic association studies
Measurement: genetic association by data aggregation from genome-wide association and other genetic association studies

Genes (7):
BCOR, HLA-B, NIPBL, OTX2, SOX2, TRPM1, TTR

Set: Eye Manifestations
Link: https://www.disgenet.org/browser/0/1/0/C0015411
